# foot sole

Organism: Homo sapiens
Source: Harmonizome dataset TISSUES Text-mining Tissue Protein Expression Evidence Scores
Set type: tissue
Association: protein-tissue associations from automated text-mining of biomedical literature
Measurement: association by text-mining

The underside of the foot. (BRENDA Tissue and Enzyme Source Ontology, BTO_0005078)

Genes (32):
CARD16, KRT9, PCYT1A, ALOX15B, CAPN15, KRT75, LPIN1, DCD, GPR176, TST, DEFB4A, PMP22, P2RX3, CALCA, KIT, LATS1, SP6, EDNRB, MAG, MKI67, TAC1, CTSG, CTSC, CBS, MIF,
TRH, PRTN3, TF, LOX, POMC, PTH, SHBG
